Set: PMC8685427-DataSheet9.XLSX-List Of Overlap Results Genes-46 Common Genes In m6A Down And mRNA Down
Species: Homo sapiens
Database: Enrichr library Rummagene signatures
Study: PMC8685427
Set type: gene sets mined from supplementary tables of open-access papers
Resource: https://rummagene.com/

Labelled down (46):
- AGER (advanced glycosylation end-product specific receptor)
- CAND2 (cullin associated and neddylation dissociated 2 (putative))
- FAM234B (family with sequence similarity 234 member B)
- NOTCH3 (notch receptor 3)
- FOXP4 (forkhead box P4)
- MKI67 (marker of proliferation Ki-67)
- IGFBP2 (insulin like growth factor binding protein 2)
- NEFH (neurofilament heavy chain)
- PODXL (podocalyxin like)
- PPP1R27 (protein phosphatase 1 regulatory subunit 27)
- GLI1 (GLI family zinc finger 1)
- PSD (pleckstrin and Sec7 domain containing)
- SOX9 (SRY-box transcription factor 9)
- CLEC3B (C-type lectin domain family 3 member B)
- TSTD1 (thiosulfate sulfurtransferase like domain containing 1)
- INHBE (inhibin subunit beta E)
- SPEG (striated muscle enriched protein kinase)
- CDC45 (cell division cycle 45)
- PSMB8 (proteasome 20S subunit beta 8)
- SULT4A1 (sulfotransferase family 4A member 1)
- CORO6 (coronin 6)
- POLD1 (DNA polymerase delta 1, catalytic subunit)
- NSD2 (nuclear receptor binding SET domain protein 2)
- GSTM5 (glutathione S-transferase mu 5)
- UNC13D (unc-13 homolog D)
- MMP11 (matrix metallopeptidase 11)
- FABP7 (fatty acid binding protein 7)
- BCL11B (BCL11 transcription factor B)
- PTPRN (protein tyrosine phosphatase receptor type N)
- ARHGAP33 (Rho GTPase activating protein 33)
- TK1 (thymidine kinase 1)
- DCBLD1 (discoidin, CUB and LCCL domain containing 1)
- CCNF (cyclin F)
- CENPT (centromere protein T)
- CIT (citron rho-interacting serine/threonine kinase)
- GSTM1 (glutathione S-transferase mu 1)
- CDH24 (cadherin 24)
- HSPB7 (heat shock protein family B (small) member 7)
- TROAP (trophinin associated protein)
- PRELP (proline and arginine rich end leucine rich repeat protein)
- HMGA1 (high mobility group AT-hook 1)
- ITGA7 (integrin subunit alpha 7)
- RPS6KA1 (ribosomal protein S6 kinase A1)
- LAYN (layilin)
- CRLF1 (cytokine receptor like factor 1)
- HRH2 (histamine receptor H2)
